16243790-Table4
Homo sapiens, Harmonizome dataset GeneSigDB Published Gene Signatures

Study: PMID:16243790
Link: http://genesigdb.org/genesigdb/signaturedetail.jsp?signatureId=16243790-Table4
Set type: PubMedID
Association: gene-PubMedID associations by PubMedID of publication reporting gene signature
Measurement: association by data aggregation

Genes (15):
PRKCB NTRK3 MAP2K1 RAF1 CLK3 CSK ROCK1 DDR1 MAP3K11 EFNA3 AXL PRKACA DYRK1A ARAF OXSR1
